Organism: Homo sapiens
Source: ChEA3 tissue library, brain
Content: genes co-expressed with the factor in samples of this tissue

Co-expressed genes (300):
KLF2P3, TXNDC9, AL356053.1, SAMD5, CTB-23I7.3, ERVV-1, PDZPH1P, CBLB, APOBEC2, IFT88, RP11-147I3.1, CENPVL1, RP11-141O19.1, LDHC, NXNL2, ZNF662, ITGA2, HCG22, FCRL5, OR10AC1, EFCAB6, EFCAB3, SRSF6, TRIM80P, PLIN5,
SCART1, ATP5F1AP10, REXO1L1P, MCOLN3, INSL6, PSMA2P1, IGF1R, ZKSCAN5, CEP170P1, CATIP, ZNF266, OLA1P3, FAAP24, NKTR, KLF8, TEX28, SYNE2, AGAP9, PNPLA5, NIN, RP1-76C18.1, RP11-449I17.9, DELEC1, CFP, RBM41,
STRN3, MNAT1, KRT18P37, AC006042.8, SPDYE4, HTR2B, NLRP2B, RALGAPA1P1, TECRL, GALR1, SLFN12L, CYP4F24P, XDH, ARL17B, RP11-68E19.1, PZP, OR51V1, BMS1P2, GTF2IRD1, CCDC169, FAM106DP, TEX35, PUM2, RBM44, GSDMB,
GCSAML, S1PR3, POTEC, CLDN23, SERPINA10, ANKRD20A10P, ATP10B, SPATA6L, CCDC90B, PDCD4, CTD-2007H13.1, G6PC2, TIGD1, CTCFL, NUDT3, NIBAN3, MAP1B, FTOP1, RP4-725K1.1, RP11-462B18.1, OTUD6A, TAF1, TP53BP1, GLB1L3, IGF1,
CEP350, SPNS1, AC090154.1, PSMD12, TUBGCP5, KCNE4, GPR4, UGGT2, TRA2A, DUOX2, RP11-629B11.4, SLC23A3, EHHADH, RPL35AP31, NAA15, ZNF716, KRT18P16, KCNK6, POGZ, TRAPPC3L, C4BPB, MTND1P32, TPH2, CCDC200, ENPP7P8,
FER1L4, KLRD1, DAAM1, INTS6, PCMTD2, VWA5B1, TMC2, PTBP2, CNTNAP3B, ALPK1, MYO3A, CFAP69, ZNF569, CAPZA1, TOGARAM2, NDUFV2P1, PHF20, LDHAL6CP, DEFB108B, LINC02898, RP11-307A17.2, ETNK1, CASP14, TCF23, RP11-402J7.2,
NECTIN4, SLC5A1, ATRX, GPR137C, SUGT1P3, ZNF471, CEP95, ESCO2, ERCC6L, MYOM3, ARHGEF10, FMO11P, RP11-294O2.1, RP11-19G24.2, TBC1D32, RP11-259P15.4, TMEM33, ST8SIA6, DGKA, SEC14L3, GADL1, CCDC150, TKTL2, MCOLN2, TMPRSS13,
RP1-274L7.4, RP11-195B21.3, PPP1CB, GRM6, LYPD5, ARID1B, HMGN2P15, CLEC17A, KPNB1, LPAR6, PLA2G4D, NARF, WHAMMP3, ZC3H11D, RPL7P28, TNFRSF9, TPTEP1, GPATCH2L, SHC4, PTPN7, UGT1A1, UBR2, INHBB, SUCLG2P4, GIMAP1,
ZFAND6, RP1-223H12.5, BAZ2B, SECISBP2, SRFBP1, TMPRSS4, ZNF441, ANKRD10, CALHM5, TPTE2P2, LRP12, KYNU, RP11-646I6.3, ZNF286A, ANKUB1, OR2L6P, ZNF785, PDE5A, ZNF493, RP11-726G1.1, DORIP1, UBE2Q2P1, RP11-460G11.2, GS1-304P7.2, DMRTA2,
PNLIPP1, DNTTIP2, CCDC81, ENAM, KCNA7, RP11-455G16.1, LPXN, DPYSL2, SMAD9, CRX, H2AZP5, TSC22D2, RP11-428G5.7, ZSCAN4, BNIP3P28, GNPDA2, EOMES, EYA3, MRPL53P1, IQCE, SIGLEC10, CICP3, MTPAP, MCTP2, LRP8,
TIGIT, NBPF10, RDH16, OGT, CHD7, RP11-15G8.1, SLC39A10, KAT6B, UTS2B, S100G, CYSLTR1, AL138479.3, RP11-153M7.3, SLC30A2, CCDC177, HELB, RP11-485M7.1, CEP57, SH3BP2, PCDHGA1, C2orf15, RP11-169L17.3, MIR1915HG, OR52V1P, RBM6,
NBPF19, CNOT2, GSTT4, PPP6R3, RP11-598O12.1, FNBP1L, NOSTRIN, POU2AF1, SLC34A2, CSNK1A1, RP11-453N18.1, OR4A14P, ZNF451, C14orf39, RPL36P19, RHEX, RP11-113D6.10, SLC22A11, CALHM1, ASB4, MEIOB, RBBP8P1, CTD-2554C21.2, SMIM22, ACTR3C

Transcription factor: ZNF251 (zinc finger protein 251)
